Organism: Homo sapiens
Source: Alliance of Genome Resources disease annotations
Evidence codes: IAGP association of genotype and phenotype; IEA electronic annotation

Associated genes (14):
- IGF1 (insulin like growth factor 1): implicated, IAGP PMID:22509095; IAGP PMID:20435602; IAGP PMID:22332214
- PAX6 (paired box 6): implicated, IAGP PMID:19124844; IAGP PMID:21589860; IAGP PMID:23213273
- HGF (hepatocyte growth factor): implicated, IAGP PMID:16723436; IAGP PMID:19471602
- COL1A1 (collagen type I alpha 1 chain): implicated, IAGP PMID:17557158
- VDR (vitamin D receptor): implicated, IAGP PMID:21897619
- PARL (presenilin associated rhomboid like): implicated, IAGP PMID:18846214
- LRPAP1 (LDL receptor related protein associated protein 1): implicated via orthology, IEA based on lrpap1 (Dre) | implicated, IAGP
- ADORA2A (adenosine A2a receptor): implicated via orthology, IEA based on Adora2a (Mmu)
- LUM (lumican): implicated via orthology, IEA based on lum (Dre)
- LAMA2 (laminin subunit alpha 2): implicated, IAGP PMID:27611182
- COL2A1 (collagen type II alpha 1 chain): implicated, IAGP PMID:18276201; IAGP PMID:19387081; IAGP PMID:17653045
- LRP2 (LDL receptor related protein 2): implicated via orthology, IEA based on lrp2a (Dre)
- RASGRF1 (Ras protein specific guanine nucleotide releasing factor 1): implicated, IAGP PMID:24150758
- MMP2 (matrix metallopeptidase 2): implicated, IAGP PMID:20484597

Associated genes: implicated, IAGP (9):
ARR3 CPSF1 FBN1 LOXL3 P4HA2 PRIMPOL SCO2 SLC39A5 ZNF644

Shown not to apply (3):
- HGF : not implicated, IAGP PMID:19060265
- COL1A1 : not implicated, IAGP PMID:18836165
- IGF1 : not implicated, IAGP PMID:21976954

Further genes annotated to more specific terms (22):
- CABP4 (calcium binding protein 4)
- CACNA1F (calcium voltage-gated channel subunit alpha1 F)
- GNAT1 (G protein subunit alpha transducin 1)
- GNB3 (G protein subunit beta 3)
- GPR179 (G protein-coupled receptor 179)
- GRK1 (G protein-coupled receptor kinase 1)
- GRM6 (glutamate metabotropic receptor 6)
- GUCY2D (guanylate cyclase 2D, retinal)
- GZF1 (GDNF inducible zinc finger protein 1)
- HLA-DQB1 (major histocompatibility complex, class II, DQ beta 1)
- LRIT3 (leucine rich repeat, Ig-like and transmembrane domains 3)
- NYX (nyctalopin)
- PDE6B (phosphodiesterase 6B)
- RHO (rhodopsin)
- SAG (S-antigen visual arrestin)
- SLC24A1 (solute carrier family 24 member 1)
- SLITRK6 (SLIT and NTRK like family member 6)
- TRPM1 (transient receptor potential cation channel subfamily M member 1)
- TRPV3 (transient receptor potential cation channel subfamily V member 3)
- VPS13A (vacuolar protein sorting 13 homolog A)
- VPS13B (vacuolar protein sorting 13 homolog B)
- VPS13C (vacuolar protein sorting 13 homolog C)

Disease: myopia
A refractive error characterized by the inability to see farther objects clearly.
Identifier: DOID:11830
Synonyms: myopias; near-sightedness; nearsightedness; near vision; short-sightedness
Parent terms: is a refractive error
Child terms with annotated genes: congenital stationary night blindness (16); joint laxity, short stature, and myopia (1); Donnai-Barrow syndrome (1); multiple epiphyseal dysplasia with myopia and deafness (1); Cohen syndrome (3); degenerative myopia (2); High Myopia (1)
